tetraamelia syndrome 1
Xenopus laevis, Alliance of Genome Resources disease annotations

A tetraamelia syndrome characterized by complete limb agenesis without defects of scapulae or clavicles that has material basis in homozygous or compound heterozygous mutation in WNT3 on chromosome 17q21.31-q21.32.

Identifier: DOID:0112192
Synonyms: TETAMS1; Tetra-Amelia Autosomal Recessive; Tetraamelia, Autosomal Recessive; tetra-amelia syndrome 1; tetraamelia syndrome, autosomal recessive; WNT3-RELATED CONDITION
Parent terms: is a autosomal recessive disease; is a tetraamelia syndrome
Evidence codes: IEA electronic annotation

Associated genes (2):
- wnt3.L (Wnt family member 3 L homeolog): implicated via orthology, IEA based on WNT3 (Hsa)
- wnt3.S (Wnt family member 3 S homeolog): implicated via orthology, IEA based on WNT3 (Hsa)
